# ESR2 (estrogen receptor 2)

Organism: Homo sapiens
Source: ChEA3 tissue library, upper GI
Content: genes co-expressed with the factor in samples of this tissue

Co-expressed genes (300):
P3H1, ASRGL1, EIF4ENIF1, RP11-572F4.1, RP11-216N21.2, RP11-333E13.4, SPRY4, PDE11A, ZNF891, SCIMP, LRRC8B, RGS13, SLFN12L, RP11-106J23.1, OSTN, ZNF765, SLC38A3, UBBP1, PCSK2, FABP5P2, RP11-270C12.3, RP11-568K15.1, NLRP12, LRP2BP, PCDHGA6,
HLA-DRB6, ZNF674, TMEM26, EMP2, GFI1B, RPL7AP34, TFPI, IDO2, RAB26, PGAM2, RPL5P14, PMS2CL, TESPA1, RPL7P60, SIRPD, ERVW-1, ICA1L, ZC3H10, STARD5, RP11-420J11.1, AC006994.3, ARHGEF38, EEF1GP8, HTN1, OR14C36,
RP11-140L24.3, RHOT1P3, DUTP3, RTN3P1, ATP10B, KRT18P17, PRDX2P1, TMEM100, FYB2, RSL24D1P8, ZSCAN32, PTGR3, RPL31P52, SSUH2, C15orf40, SPMIP5, CACNB4, PCDHA3, MDM2, MSH4, CABP4, CTC-260E6.9, SIRPB1, ABCA9, ARMH4,
MCOLN1, AP000361.2, TTLL3, RPL23AP2, KCNE1, SP110, TBC1D29P, ZBTB11, LRRC49, USHBP1, DEPDC4, ACADSB, RP11-16E23.4, RP11-759F5.1, LRRC75A, LCA5, RPL5P11, HTR2A, PRCD, TERB2, AGAP9, CTTNBP2NL, SALL4P5, EGFEM1P, ZNF682,
SLC1A2, RP11-163G10.4, CTD-3105H18.4, AC016577.1, CTD-3088G3.8, NXPE3, SCAND2P, ZNF37BP, NDST3, EFR3B, ZNF626, OR11A1, HSPA8P18, NUTM2D, RP4-803A2.1, SEMA5A, ATXN3, TMEM128, RP11-1109M24.7, FOXL2NB, ACOT11, OGFOD1P1, GPR137C, RASGRP3, SDR16C6P,
HAVCR2, RP11-111H13.1, CARTPT, RP1-281H8.3, GINS3, FAM124A, RP11-492D6.3, ZNF7, RCN2, RPL23AP34, PPCDC, CHST12, ZBTB8B, RP11-566K19.12, DUXAP9, C16orf54, PDE6A, RP11-465B22.3, LRRC19, NDUFA5P11, ARSF, KRT42P, AEBP2, OR7E12P, CNTN4,
TRIM26BP, AC097374.2, SLC38A6, WDPCP, SCNN1D, CHFR, CYP46A1, RP11-706O15.8, ZC3H11D, LINC02898, CTD-2207L17.1, NPIPA2, SLC16A12, MMS22L, BCL2L14, CYB5R5, DRGX, CCDC144A, SMCO1, TOR1AIP2, ARHGAP42P5, DDX18, CTD-2651B20.2, RPL32P33, LDHC,
ZNF546, OSGEPL1, RP3-449O17.1, GLUD1P6, TNFRSF13C, RPL10P5, POLR1HASP, RAB11FIP2, CH17-5A7.1, CSPG4P5, MKRN3, GCNT1P3, RAMACL, CTLA4, HTRA4, RP11-313J2.1, SLC2A13, PLGLB2, ZNF552, ALG6, NUGGC, TCEANC, GTF2IP20, ZCCHC18, PUS7L,
SNF8, CDR1, PMM2, GANC, STRIP1, AF111168.1, ART4, RP11-15B24.5, CHMP4A, NYAP2, BMS1P2, USP6, ASPA, ITK, RP11-244E17.1, NUDT3, TRIM72, LCE2B, ROCK1, CAV3, KCNH6, EPHX2, GBP4, AGAP5, PIWIL3,
SUMF1, ASAH1, PLXDC1, CTXN2, OR7E154P, ZCCHC17, ZNF506, CCNB2P1, RP11-213G2.1, DEFB109A, VDAC1P8, IFIT1B, ATP6V1F, AC027612.3, COL28A1, RPS2P24, RP11-726G1.1, HSPA12A, ZNF284, EFCAB5, MTCO2P11, RP11-520B13.8, FAM153B, STRIP2, LPAL2,
MYO16, ASPSCR1, SNX18P8, MGARP, KIR3DX1, RP11-697N18.3, ZNG1E, KCP, GLUD1P3, TMED6, JAKMIP3, DR1, RP13-608F4.5, RP11-455G16.1, ZNF773, ATXN7L1, PDCD7, PARG, AC090958.5, TMEM265, RP11-1212A22.4, SURF2, RP11-697H10.1, L3MBTL1, CATSPERG,
C17orf107, MCF2L2, TPTEP1, ZDHHC15, FANCL, RP11-196I18.3, GSTM2, PPP2R3C, C5AR2, ZNF140, LARP7, GOLGA1, CCDC169, XRCC2, RPS15P5, EFCAB3, LY6G6D, NPPA, PDE6B, DNTTIP2, RP11-451G4.2, CEACAM22P, DNM1P46, RP11-809N8.5, TMEM191C
